# Dextrocardia

Organism: Homo sapiens
Source: Enrichr library Rare Diseases AutoRIF Gene Lists
Set type: genes associated with a disease
Resource: https://amp.pharm.mssm.edu/geneshot/

Genes (218):
ABO ACE ACTC1 ACVR2B ADO AGA AK7 APC APCS ARC ARSA ASL ATG7 ATM ATR AVP BAD BCL6 BCOR BCR BMI1 BOLL C1D C2 C3
C5 C7 CA2 CAD CAST CCDC39 CCDC40 CCNO CCS CD4 CDC20 CEACAM8 CFAP221 CFAP298 CFAP54 CFC1 CFTR CHAT CIC CITED2 COIL CPE CRP CSK CTC1
CTSA DIABLO DLL3 DNAAF1 DNAAF11 DNAAF19 DNAAF2 DNAAF3 DNAAF4 DNAAF6 DNAH1 DNAH11 DNAH5 DNAH6 DNAH8 DNAH9 DNAI1 DNAI2 DNAJB13 DNAL1 DNALI1 DNASE1 DPCD DPT DR1
DRC1 DRC2 DRC3 DRC4 DYNLL1 ECD EGF ERG FEV FGFR4 FOXI1 FOXJ1 GAN GATA4 GLI3 GPI HCCS HES7 HGS HLA-B HLA-DRB1 HP HYDIN HYDIN2 IDE
IFT172 INVS ITGAM KARS1 KIF3A KIF3B KIFAP3 KIN LAT LEFTY1 LEFTY2 LTB MAL MALL MARCO MARS1 MBL2 MCC MCIDAS MEFV MEGF8 MGA MOK MOS MSC
MSX2 MT-ND1 MUC5AC MUC5B MYH7 NAGA NEB NIN NKX2-5 NME8 NMS NODAL NOS2 NOS3 NOTO NPHP4 NTM ODAD1 ODAD2 ODAD3 ODAD4 ODF2 OSCAR OTX2 PAH
PCM1 PDC PIP PITX1 PITX2 PITX3 PKD1 PKD2 PKHD1 POLE POLI POLL POMC POR PRC1 PTER PTH PVR RAB23 RAN REN RHO RHOU RPGR RSPH1
RSPH3 RSPH4A RSPH9 SACS SAG SALL4 SCD SCNN1B SCRIB SCT SHH SMN1 SMN2 SMS SPAG1 SPAG16 SPAG17 SPAG6 SPEF2 SRI STAT1 STRA6 STRADA TAT TBX5
TEF TEK TERT TF TG TIMP1 TNNT2 TTPA UVRAG VANGL2 VEGFA VEGFB VEGFC VEGFD VIP WNT4 ZIC3 ZMYND10
